Organism: Escherichia coli K-12 MG1655
Source: iModulonDB, dataset modulome
Method: independent component analysis of an RNA expression compendium
Expression variance explained: 0.08%

Member genes:
- dmlA (b1800): D-malate/3-isopropylmalate dehydrogenase (decarboxylating) [Energy production and conversion]
- ttdA (b3061): L(+)-tartrate dehydratase subunit alpha [Energy production and conversion]
- ttdB (b3062): L(+)-tartrate dehydratase subunit beta [Energy production and conversion]

iModulon: Tartrate iModulon
Regulator: TtdR
Function: Tartrate transport and catabolism/fermentation
Category: Carbon Metabolism
Overlap with the known regulon: precision 67%, recall 50%
